beta-thalassemia and related diseases
Homo sapiens, GenCC gene-disease validity submissions

Identifier: MONDO:0017145

Genes (1):
- HBB (hemoglobin subunit beta): definitive (autosomal recessive, Natera)
